negative regulation of antigen processing and presentation of peptide or polysaccharide antigen via MHC class II (GO:0002581)
Mus musculus, miEAA, GO Annotations indirect mature

microRNAs (2):
mmu-let-7e-5p, mmu-let-7b-5p
